Relations of Homo sapiens CCDC9B in curated interaction databases, through Pathway Commons

CCDC9B interacts with BMI1 (IntAct/BioGRID) [PMID 34316702]; CIAO1 (BioGRID) [PMID 37689310]; DCAF4 (BioGRID) [PMID 37689310]; DDX39B (BioGRID) [PMID 27684187]; G3BP1 (BioGRID) [PMID 26777405]; RIGI (BioGRID) [PMID 32513696]; RNF2 (BioGRID) [PMID 24457600]; SOX2 (BioGRID) [PMID 34732716]; STAU1 (BioGRID) [PMID 36232890]; SUZ12 (BioGRID) [PMID 24457600]; THOC1 (IntAct/BioGRID) [PMID 26496610]; THOC7 (IntAct/BioGRID) [PMID 26496610].